TSC22D3 human tf ARCHS4 coexpression
Homo sapiens, Enrichr library ARCHS4 TFs Coexp

Set type: genes whose expression correlates most with the named gene across public RNA-seq samples
Resource: http://amp.pharm.mssm.edu/archs4

Genes (299):
ABCA7 ABTB1 AC093162.5 AC241585.1 ACAP1 ACTBP6 ADAM8 ADCY7 ADGRE5 ADGRG3 AKNA AL078584.1 ALOX5 AMFR ANXA2R AP1G2 APBB1IP ARHGAP15 ARHGAP25 ARHGAP27 ARHGAP30 ARHGAP4 ARHGAP45 ARHGAP9 ARHGDIB
ARHGEF1 ARID5A ARRB2 ARRDC2 ATG16L2 ATP2A3 B2M BIN2P2 BST1 BTG1 BTN3A1 BTN3A3 C11orf21 C16orf54 C19orf38 C1orf162 CARD8 CASP8 CAT CCDC69 CCDC88B CCND3 CCR6 CD244 CD300A
CD300LF CD37 CD3E CD53 CD6 CD69 CD7 CD74 CDC42SE1 CEACAM4 CFP CORO1A CORO7 CSRNP1 CTB-133G6.1 CTD-2022H16.3 CTD-2207O23.3 CXCR4 CXCR5 CXorf65 CYBC1 CYTH1 CYTH4 CYTIP DAPP1
DAZAP2 DBNL DEF6 DENND1C DENND2D DGLUCY DOCK8 DOK2 DOK3 DPEP2 EIF1 ELF1 EMB ERN1 EVI2B FAM30B FCMR FERMT3 FES FGD2 FGD3 FGR FLI1 FMNL1 FOS
FXYD5 GAPT GIMAP1 GIMAP1-GIMAP5 GIMAP2 GIMAP5 GIMAP6 GMFG GMIP GPR183 GPR65 GPSM3 GRK2 GRK6 GSTK1 HCG4P11 HCLS1 HLA-B HLA-C HLA-E HSH2D ICAM2 ICAM3 ICOS IER2
IFITM2 IKZF1 IL10RA IL12RB1 IL16 IL27RA IL2RG IL7R INPP5D IRAK3 IRF1 IRF9 JAK3 JAML JUNB KLF2 KLF6 KLRB1 KRT86 KRT89P LAIR1 LAPTM5 LAT LCK LCP1
LCP2 LILRA2 LIMD2 LRCH4 LRRC25 LSP1 LST1 LTB4R LY9 MBNL1 MEFV MFNG MOB3A MYD88 MYO1F N4BP2L1 NCF1C NCF4 NFAM1 NFKBIA NLRC3 NLRC5 NLRP1 NR1H2 OSTF1
P2RX1 P2RY10 P2RY8 PADI4 PARP8 PARVG PBXIP1 PER1 PIK3CD PIK3IP1 PLCB2 PLEKHF1 PPP1R15A PRAM1 PRKCH PRR5 PSD4 PSMB10 PSTPIP1 PTGDR PTK2B PTPN22 PTPN6 PTPRC PTPRCAP
R3HDM4 RAB37 RAC2 RASAL3 RASGRP2 RASGRP4 RASSF1 RASSF5 RBL2 RCSD1 RELT RGL4 RGS1 RGS14 RGS19 RHOH RIN3 RIPOR2 RNF149 RNF166 RNF168 RP11-1094M14.8 RP11-167N4.4 RP11-217O12.1 RP4-583P15.15
RP4-765C7.2 RPL21P107 RPL39P5 RPS14P8 RSRP1 S1PR4 SASH3 SCML4 SELL SELPLG SEMA4D SENP3-EIF4A1 SEPTIN1 SEPTIN6 SH2D1B SH2D3C SHKBP1 SIGIRR SIGLEC10 SIGLEC7 SIPA1 SIRPB2 SMAP2 SNX20 SP110
SRSF5 STAP1 STAT6 STING1 STK17B STXBP2 SUN2 SYK SYTL1 TAGAP TAGLN2 TAPBPL TBC1D10C TESPA1 THEMIS2 TMC6 TMC8 TMEM204 TMEM71 TMIGD2 TNFAIP3 TNFSF13B TRABD TRADD TRAF3IP3
TRAF5 TRAT1 TRAV23DV6 TRBV24-1 TRBV3-1 TRBV5-4 TRBV5-6 TRDC TSPAN32 TXNIP TYK2 UBA7 UBXN11 UNC13D VSIR WAS WIPF1 XXBAC-BPG248L24.12 YPEL3 YPEL5 ZAP70 ZFP36 ZFP36L2 ZNF276
